# chromosome 9p deletion syndrome

Organism: Homo sapiens
Source: Rat Genome Database disease ontology annotations
Evidence codes: ISS sequence or structural similarity

A chromosomal deletion syndrome characterized by trigonocephaly, flattened occiput midface hypoplasia, long philtrum, prominent forehead, broad flat nasal bridge, anteverted nares, malformed external ears, hypertelorism, hypertonia, delayed psychomotor development and that has material basis in a contiguous gene deletion on the short arm of chromosome 9.

Genes annotated directly (1):
- FREM1 (FRAS1 related extracellular matrix 1): ISS from MouseDO

Identifier: DOID:0060732
Synonyms: 9p syndrome; Alfi syndrome; chromosome 9, monosomy 9p; Monosomy 9p; monosomy 9p syndrome
Parent terms: is a chromosomal deletion syndrome
